TSR2 (Homo sapiens): relations recorded in curated interaction databases

TSR2 interacts with BYSL (BioGRID) [PMID 26344197]; CAMK2A (IntAct/BioGRID) [PMID 32296183]; CMIP (IntAct/BioGRID) [PMID 32296183]; CREB5 (IntAct/BioGRID) [PMID 32296183]; DAPL1 (IntAct/BioGRID) [PMID 32296183]; DDX24 (BioGRID) [PMID 26344197]; DISC1 (IntAct/BioGRID) [PMID 32296183]; DYNC1H1 (BioGRID) [PMID 35271311]; EXOSC3 (IntAct/BioGRID) [PMID 32296183]; GABARAP (IntAct/BioGRID) [PMID 20562859, 32296183]; GABARAPL2 (IntAct/BioGRID) [PMID 20562859, 25416956, 32296183]; GAS2L3 (IntAct/BioGRID) [PMID 32296183]; GMDS (BioGRID) [PMID 35271311]; GSC2 (IntAct/BioGRID) [PMID 32296183]; HNRNPH1 (BioGRID) [PMID 26760575]; KIF16B (IntAct/BioGRID) [PMID 32296183]; KIFC3 (IntAct/BioGRID) [PMID 25416956, 32296183]; LAMB2 (IntAct/BioGRID) [PMID 32296183]; MAD2L1 (BioGRID) [PMID 33961781]; MAP1LC3C (IntAct/BioGRID) [PMID 32296183]; MEOX2 (BioGRID) [PMID 32296183]; NPC2 (BioGRID) [PMID 35271311]; PIAS2 (IntAct/BioGRID) [PMID 25416956, 32296183]; PRKAB2 (IntAct/BioGRID) [PMID 32296183]; PTRHD1 (IntAct/BioGRID) [PMID 32296183].
TSR2 interacts with RBM48 (IntAct/BioGRID) [PMID 32296183]; RPS26 (IntAct/BioGRID/HPRD) [PMID 16189514, 19060904, 25416956, 30201955, 32296183, 35271311]; SPATC1L (IntAct/BioGRID) [PMID 32296183]; USP39 (IntAct/BioGRID) [PMID 19615732]; ZBTB9 (IntAct/BioGRID) [PMID 25416956, 32296183]; ZNF474 (IntAct/BioGRID) [PMID 32296183]; ZNF620 (IntAct/BioGRID) [PMID 32296183]; ZRANB1 (BioGRID) [PMID 35944360].